GO term: ER-dependent peroxisome organization
Species: Gallus gallus
Database: Gene Ontology annotations
Description: A process of peroxisome organization in which assembly or arrangement of constituent parts takes place in the endoplasmic reticulum.
Identifier: GO:0032581
Synonyms: endoplasmic reticulum-dependent peroxisome organization; ER-dependent peroxisome organisation
Parent terms: is a peroxisome organization
Aspect: biological process
Evidence codes: IEA electronic annotation

Genes annotated directly (2):
- PEX16 (peroxisomal biogenesis factor 16): involved in, IEA
- SEC16B (SEC16 homolog B, endoplasmic reticulum export factor): involved in, IEA
